CORUM Protein Complexes
Organism: Homo sapiens
Source: Harmonizome
Proteins participating in complexes by manual literature curation

BRCA1-BARD1-BRCA2-DNA damage complex III: BARD1, BRCA1, BRCA2
FAK-beta5 integrin complex, VEGF induced: ITGB5, PTK2
FA core complex 1 (Fanconi anemia core complex 1): FANCA, FANCC, FANCE, FANCF, FANCG
MRN complex (MRE11-RAD50-NBN complex): MRE11, NBN, RAD50
CAK core complex (Cdk-activating kinase core complex): CCNH, CDK7
TFIID subcomplex, testis-specific: TAF1, TAF7L, TBP
Smad1-Notch1-p300-Pcaf complex: EP300, KAT2B, NOTCH1, SMAD1
Ubiquitin E3 ligase (SKP1A, SKP2, CUL1, CKS1B, RBX1): CKS1B, CUL1, RBX1, SKP1, SKP2
Ubiquitin E3 ligase (VHL, TCEB1, TCEB2, CUL2, RBX1): CUL2, RBX1, ELOC, ELOB, VHL
eNOS-HSP90 complex, VEGF induced: HSP90AA1, NOS3
Ubiquitin ligase complex (TRAF6, TAB2, MALT1, UEV1A, BCL10): BCL10, MALT1, TAB2, PEDS1-UBE2V1, TRAF6
Cdk5/p35 complex (Cdk5-Cdk5r1 complex): CDK5, CDK5R1
Bcl-xL-p53-PUMA complex, DNA damage induced: BBC3, BCL2L1, TP53
PLC-gamma-2-LAT complex: LAT, PLCG2
Apoptosis- and splicing-associated protein complex (ASAP-L), SAP18-RNPS1-Acinus-L: ACIN1, RNPS1, SAP18
Death induced signaling complex II (FADD, CASP8, CFLAR), cytosolic, CD95L induced: CASP8, CFLAR, FADD
EIF3 core complex (EIF3A, EIF3B, EIF3G, EIF3I): EIF3A, EIF3B, EIF3G, EIF3I
Frs2-Shp2 complex, FGF stimulated: FRS2, PTPN11
GRB2-SHP-2 complex, PDGF stimulated: GRB2, PTPN11
  A protein complex that contains the receptor adaptor proteins Grb2 and SHP-2, and is involved signaling via the PDGFR signaling pathway. (Gene Ontology, GO_0070720)
Catenin (alpha) - catenin (beta) complex: CTNNA1, CTNNB1
Raf1-PP2A holoenzyme complex (Ppp2r1a, Ppp2r2b, Ppp2ca), PDGF stimulated: PPP2CA, PPP2R1A, PPP2R2B, RAF1
tRNA splicing endonuclease: CLP1, TSEN15, TSEN2, TSEN34, TSEN54
PLC-gamma-1-LAT-c-CBL complex, OKT3 stimulated: CBL, LAT, PLCG1
Traf6-p62-aPKC complex, RANK-L stimulated: PRKCI, SQSTM1, TRAF6
Class C Vps complex (VPS11, VPS18, VPS16): VPS11, VPS16, VPS18
Condensin I complex: NCAPD2, NCAPG, NCAPH, SMC2, SMC4
TRIKA2 protein kinase complex (TAK1, TAB1, TAB2): MAP3K7, TAB1, TAB2
Membrane protein complex (DERL1, SELS, VCP): DERL1, VCP, SELENOS
G protein complex (CACNA1A, GNB1, GNG2): CACNA1A, GNB1, GNG2
NELF complex (Negative elongation factor complex): NELFA, NELFB, NELFCD, NELFE
